GO term: galactose 1-dehydrogenase (NADP+) activity
Species: Drosophila melanogaster
Database: Gene Ontology annotations
Description: Catalysis of the reaction: D-galactose + NADP+ = D-galactonolactone + NADPH.
Identifier: GO:0047910
Parent terms: is a oxidoreductase activity, acting on the CH-OH group of donors, NAD or NADP as acceptor
Aspect: molecular function
Evidence codes: IEA electronic annotation

Genes annotated directly (3):
- CG13280 (uncharacterized protein): enables, IEA
- CG3597 (uncharacterized protein): enables, IEA
- CG3609 (uncharacterized protein): enables, IEA
